GO term: Factor XII activation
Species: Canis lupus familiaris
Database: Gene Ontology annotations
Description: Any process that activates Factor XII (Hageman factor). Factor XII is a protein synthesized by the liver that circulates in an inactive form until it encounters collagen or basement membrane or activated platelets (as occurs at the site of endothelial injury). Factor XII then undergoes a conformational change (becoming factor XIIa), exposing an active serine center that can subsequently cleave protein substrates and activate a variety of mediator systems. Factor XII is a participant in the clotting cascade as well as the kinin cascade.
Identifier: GO:0002542
Synonyms: Hageman factor activation
Parent terms: is a regulation of acute inflammatory response; is a positive regulation of protein processing; part of plasma kallikrein-kinin cascade
Regulates: positively regulates activation of plasma proteins involved in acute inflammatory response
Aspect: biological process
Evidence codes: IEA electronic annotation

Genes annotated directly (1):
- F12 (coagulation factor XII): involved in, IEA
